Organism: Homo sapiens
Source: ChEA3, ARCHS4 co-expression library
Content: the 300 genes whose expression follows the factor's most closely across public RNA-seq samples

Co-expressed genes (300):
DNMT3B, TRIM71, LIN28A, VRTN, PHC1, ZSCAN10, ZFP42, PRDM14, SEPHS1, C13orf42, HHLA1, ABHD12B, LRRK1, CECR2, SALL2, SLC7A3, USP44, JARID2, PODXL, POU5F1, APELA, AASS, L1TD1, TERF1, CYP2S1,
NASP, IGF2BP1, SEMA6A, SINHCAF, CLDN6, NANOG, CRIPTO, GPC4, DPPA4, CNMD, EPHA1, VASH2, ARID3B, SALL4, RBPMS2, RCC2, PHC1P1, SLC16A1, IGF2BP3, PSIP1, PAICS, MSH2, MDN1, HNRNPA1, FZD7,
SMARCC1, NLGN4X, NR6A1, HELLS, LRRN1, TENT5B, POLR3G, ZIC3, HES3, MRPS18AP1, FUBP1, JADE1, LIN28B, PARP1, MSH6, ZNF532, FBN3, TCF7L1, BEND3, LOC102724560, CD24, CDC25A, WDHD1, ZIC5, RCOR2,
NLN, KDM2B, USP9X, CBX2, CLN8, ZIC2, GLDC, FOXD3, MTA3, BUB1B, UGP2, ZNF649, MCM3, ADD2, ACVR2B, SNRPN, RHOC, QSER1, NPM1, LDHB, G3BP1, TET1, ANKRD18CP, HSP90AB1, LARGE2,
XRCC5, IPO5, BEND4, FRAS1, PFAS, USP28, LIG3, ILF3, FGFR1, NSD1, SET, GLB1L3, TTF2, HMGB3, SUPT16H, NUP205, ATXN3, KNOP1, GPR176, SYT6, LARS1, MCM5, CHAF1A, NAP1L1, CCNB1IP1,
TEAD2, TNPO3, OR5B19P, HIP1, DCP2, KDELR2, ORC1, GJC1, RPL39L, CAPN2, BUB1, SERBP1, ZNF738, GINS1, CD151, ANOS1, TICRR, POU2F1, MYOF, NUP160, HNRNPA2B1, PPAT, CD59, DPPA2, KDM1A,
SFPQ, BLM, MYH10, ADAMTS19, DFFA, RBM12, CLTB, LONRF2P2, TGIF2, DELEC1, CDCA7L, ADAM9, BPTF, CHEK1, CXADR, RAD54L, TCERG1, CRIPTO3, HLA-DPB2, HNRNPC, DAP, ZNF121, ZNF732, CBX5, ANAPC1,
GNG12, ATP6V1G1P2, RRAS2, E2F5, NIBAN2, MLECP1, OCEL1, XPO1, S100A10, PIF1, CAD, CAST, RFC3, HMGA1, DNMT3A, HNRNPU, DNA2, STRBP, XRCC2, RIF1, CDC7, TPTEP1, DSTN, OSMR, CHEK2,
ROR1, UNG, NUCLEOLIN, PLA2G3, TNFRSF12A, AGO1, AKIRIN1, GINS4, ZBTB39, MYO1C, UTF1, NFE2L3, KLHL23, MYDGF, RRP1B, GABRB3, ZNF253, HSPD1, ARID1A, CBS, PHF6, NKX1-2, GCNT2, SOX13, HNRNPD,
SIRT1, DDX11, MYL6, SFRP2, PLCXD1, KDM5B, CHMP3, CAVIN1, SFRP1, ARHGAP19, ITGB1, LGALS3BP, TRIM24, DLGAP5, CACHD1, PHGDH, NANOGP8, ZNF814, MAD2L2, RBBP4, HSD17B4, CGNL1, BCAT1, HAUS6, PDE7A,
NAA15, EHD2, ZNF286A, LARP7, ZNF93, GULP1, G3BP2, CSRP1, MTF2, KLHDC7A, CHCHD2, TCF3, NONO, TIGD1, S100A16, MRS2, ERCC6L, NT5E, ALPL, GLI2, FRAT2, ELOVL6, COL26A1, SRSF1, ZNF334,
CDC6, FBXO46, ENAH, NSUN5P1, SALL1, UBR5, ZNF281, PARVA, RRAS, GIPC1, TCOF1, ZNF398, PCED1CP, RAB11FIP5, SDF4, PPM1B, CD63, NHERF2, CHML, ZMYND8, MYSM1, ASPH, POGZ, ZNF207, CRIM1

Transcription factor: ZNF589 (zinc finger protein 589)
